# CLOSTRIDIOIDES DIFFICLE INFECTION

Organism: Homo sapiens
Source: Enrichr library GWAS Catalog 2025
Set type: genes mapped to variants associated with a trait
Resource: https://www.ebi.ac.uk/gwas

Genes (16):
KCNJ6, GDPD1, NWD2, SUMF1, SORCS2, EHMT2, CNOT4, CTNND2, CSMD1, TSPAN32, PCDH9, GRIN2A, CYP21A2, CDH8, ZBTB12, C2
